PRPF40A
Homo sapiens, miEAA, miRTarBase mature

microRNAs (15):
hsa-miR-5006-5p, hsa-miR-105-5p, hsa-miR-4776-3p, hsa-miR-455-3p, hsa-miR-5700, hsa-miR-7853-5p, hsa-miR-34a-5p, hsa-miR-1202, hsa-miR-5011-5p, hsa-miR-3972, hsa-miR-32-5p, hsa-miR-190a-3p, hsa-miR-1-5p, hsa-miR-30a-5p, hsa-miR-5689
